METTL6 (Homo sapiens): relations recorded in curated interaction databases

METTL6 interacts with ALDH1A2 (BioGRID) [PMID 33961781]; APP (BioGRID) [PMID 21244100, 21832049]; CCT3 (BioGRID) [PMID 33961781]; CCT6A (IntAct/BioGRID) [PMID 28514442, 33961781]; CCT7 (BioGRID) [PMID 26186194]; DENND4A (IntAct/BioGRID) [PMID 26186194, 28514442, 33961781]; FOXC1 (IntAct/BioGRID) [PMID 26186194, 28514442, 33961781]; GPANK1 (IntAct/BioGRID) [PMID 32296183]; HNRNPH1 (BioGRID) [PMID 26760575]; LGALS7 (BioGRID) [PMID 33961781]; LGALS7B (BioGRID) [PMID 33961781]; PDLIM5 (IntAct/BioGRID) [PMID 26186194, 28514442, 33961781]; PLEKHA5 (BioGRID) [PMID 20936779]; PLS1 (IntAct/BioGRID) [PMID 26186194, 28514442, 33961781]; SH3D19 (BioGRID) [PMID 35831314]; SNAP23 (BioGRID) [PMID 21900206]; STAT5A (BioGRID) [PMID 21988832]; STIM1 (IntAct/BioGRID) [PMID 26186194, 28514442, 33961781]; SUZ12 (BioGRID) [PMID 27634302]; TNFRSF21 (BioGRID) [PMID 21900206]; TRIM67 (BioGRID) [PMID 36215168]; TYW5 (IntAct/BioGRID) [PMID 26186194, 28514442, 33961781]; WNK1 (IntAct/BioGRID) [PMID 26186194, 28514442, 33961781].